Organism: Canis lupus familiaris
Source: Gene Ontology annotations
Aspect: biological process
Evidence codes: IEA electronic annotation; ISS sequence or structural similarity

Genes annotated directly (2):
- TGFB1 (transforming growth factor beta 1): involved in, IEA; ISS
- MTPN (myotrophin): involved in, ISS

Genes annotated directly: involved in, IEA (17):
AGER, BAG2, CHRNA7, CSF1, EIF4G1, FMR1, IL15, INHBA, KLF2, LRRK2, MAPK7, MTOR, PTK2B, RHBDD1, TRAF7, TRIM32, UHRF1

Further genes annotated to more specific terms (283):
A0A8I3P8I3, A0A8I3PUR5, ABCB10, ADAM8, ADRA2A, AGO2, ANGPT1, ANXA2, APOE, ARNT, ASB11, ASB12, ASB13, ASB16, ASB5, ASB9, ASPH, ASTL, ATP5IF1, AXIN1, AXIN2, BAG6, BCAP31, BCL10, BCL3,
BIRC2, BIRC3, BIRC7, BOLL, C4BPB, CARD9, CASP3, CAV1, CBFA2T3, CCBE1, CCDC22, CCDC6, CDC20, CDC20B, CDK1, CDK5RAP3, CLN6, CLU, CNBP, COMMD1, CRY1, CSDE1, CTIF, CTNNB1, CUL4A,
DAB2IP, DAZL, DCUN1D1, DCUN1D3, DCUN1D4, DCUN1D5, DDB1, DDRGK1, DET1, DHX29, DHX36, DHX9, DNAJB2, DTL, DVL1, ECSCR, EEF2, EFNA3, EGF, EGLN2, EGR1, EIF2B1, EIF2B2, EIF2B5, EIF4A3,
EIF5A, EIF5A2, EPHA4, ERBB2, EZR, F12, FADD, FAF1, FAM107A, FANCI, FANCM, FASTKD3, FBXO22, FBXO33, FBXO4, FBXW7, FBXW8, FGF1, FOXO1, FXR1, FXR2, FZR1, GABARAP, GNL3, GSAP,
GSK3A, GSK3B, GUF1, HABP4, HAMP, HDAC2, HDAC3, HERPUD1, HNRNPD, HSP90AA1, HSPA1A, HSPA5, HUWE1, IFNG, IGF2BP1, IL12B, IL17D, IL1B, IL23A, IL6, INAVA, ISL1, IST1, JMJD4, KCNE2,
KCTD10, KHDRBS1, L3MBTL3, LARP1, LARP1B, LARP4, LARP4B, LDB1, LEP, LOC100687983, LOC119868036, LOC119877539, LOC608750, LRP1, MARCHF7, METTL3, METTL5, MIF4GD, MTA1, MYCBP2, MYH9, MYLIP, NAT10, NCK1, NCK2,
NDFIP1, NDFIP2, NDUFA13, NFAT5, NIBAN1, NKD2, NOD2, NOP53, NRDC, NSF, NSUN5, NUB1, NUPR1, OAZ1, OAZ2, OAZ3, OGT, PABIR3, PAIP1, PAQR3, PAXIP1, PCIF1, PDGFB, PEF1, PHF23,
PINK1, PIWIL2, PKP1, PLD1, PLGRKT, PLK1, PLK3, POLR2G, PPEF1, PPP1R15A, PRICKLE1, PRKDC, PRKN, PRMT1, PRR16, PRRC2A, PSEN1, PSMD10, PTEN, PTPN22, PXYLP1, PYM1, RAB1A, RAC1, RAD23A,
RAMP1, RAPGEF2, RCC1L, RDX, RECK, RHOA, RILP, RMND1, RNF180, RNF41, RNFT1, RNFT2, RPS4X, RPS6KB1, RPUSD3, RPUSD4, RWDD3, SENP2, SGSM3, SGTA, SH3RF1, SH3RF2, SH3RF3, SIRT6, SLC2A13,
SLC6A6, SMURF1, SMYD5, SNX9, SOCS4, SOCS5, SORL1, SOX17, SPHK1, SPRTN, SPSB4, SSB, STUB1, STX5, SUFU, SYNCRIP, TACO1, TANK, TBC1D10A, TBC1D7, TCF7L2, TENT5B, TFR2, THBS1, THPO,
TLR9, TMEM259, TMTC3, TMX1, TNF, TNFRSF1B, TNP2, TRIB1, TRIB2, TRIB3, TRMT10C, TRUB2, UBA2, UBB, UBE2D1, UBE2V1, UBE3A, UHMK1, UPF3A, UPF3B, USP13, USP16, USP5, USP8, VCP,
VEGFA, VIP, VPS28, VPS35, WFS1, XIAP, ZCCHC13, ZER1

GO term: positive regulation of protein metabolic process
Any process that activates or increases the frequency, rate or extent of the chemical reactions and pathways involving a protein.
Identifier: GO:0051247
Synonyms: positive regulation of cellular protein metabolic process; positive regulation of cellular protein metabolism; positive regulation of protein metabolism; up regulation of cellular protein metabolic process; up regulation of protein metabolic process; up-regulation of cellular protein metabolic process
Parent terms: is a positive regulation of macromolecule metabolic process; is a regulation of protein metabolic process
Regulates: positively regulates protein metabolic process
Child terms with annotated genes: positive regulation of protein modification process (74); positive regulation of granulocyte macrophage colony-stimulating factor production (7); positive regulation of translation (80); positive regulation of protein catabolic process (115); positive regulation of proteolysis (31); positive regulation of hemoglobin biosynthetic process (2); positive regulation of amyloid precursor protein catabolic process (11); positive regulation of glycoprotein metabolic process (6); positive regulation of protein maturation (14); positive regulation of amyloid fibril formation (2)
